# DIARRHEA 10, PROTEIN-LOSING ENTEROPATHY TYPE

Organism: Rattus norvegicus
Source: Rat Genome Database disease ontology annotations
Evidence codes: ISO sequence orthology

A disease characterized by intractable secretory diarrhea and massive protein loss due to leaky fenestrated capillaries. Features include early-onset anasarca, severe hypoalbuminemia, hypogammaglobulinemia, and hypertriglyceridemia, as well as electrolyte abnormalities.

Genes annotated directly (1):
- Plvap (plasmalemma vesicle associated protein): ISO from OMIM; ISO from ClinVar PMID:18842627

Identifier: DOID:9008956
Synonyms: DIAR10; diarrhea-10; PLVAP-RELATED CONDITION
Parent terms: is a diarrhea
